Cell type: Later round spermatids, Testicle
Species: Homo sapiens
Database: singleCellBase
Papers: scRNA-seq Profiling of Human Testes Reveals the Presence of the ACE2 Receptor, A Target for SARS-CoV-2 Infection in Spermatogonia, Leydig and Sertoli Cells
Tissue: Testicle

Markers, PMID 32283711 (5):
SPACA1, NUTM1, LYZL1, ACRV1, TMEM190
